Organism: Homo sapiens
Source: Enrichr library lncHUB lncRNA Co-Expression
Set type: genes whose expression correlates most with the named gene across public RNA-seq samples
Resource: https://amp.pharm.mssm.edu/lnchub/

Genes (100):
KCTD5, MTSS2, S100B, TMPRSS5, PIMREG, SOX8, ST8SIA1, MAGED4B, HEY1, MKRN3, SOX2, TUBB2A, PCDHGA1, ENOPH1, SRI, UBXN2A, CACNG7, PCDHGA11, MYO10, PLXNB3, PRMT3, PHLDA1, PCDHGA4, SLITRK2, BID,
PCDHGC5, PSME3, CDK5R1, PCDHGB4, PRTFDC1, TRIM9, APBA2, GPM6B, BAALC, PCDHGB7, FARP2, TSC22D4, C2orf80, CPOX, GPM6A, PACC1, SCRG1, GTF2F2, LHFPL3, PCDHGA6, PCDHGA3, DSCAM, CMTM5, OLIG1, SOX21,
PCDHGB5, CSNK1E, PCDHGB2, PCDHGB3, RAP2A, ASIC1, CORO2B, FRMD5, FAM181B, ATAT1, NLGN3, LSAMP, MARCKS, DIPK1C, TTYH2, EFTUD2, TMEM117, CDK2AP1, GPRIN1, PCDHGA7, CSPG5, PCDHGA2, RFTN2, APC2, IGSF11,
GAREM2, SH3TC2, PCDHGA8, PCDHGA9, PCDHGA5, TUBB2B, PCDHGC4, BCAN, OLIG2, PEDS1, PCDHGA10, FEZ1, POLR2F, PCDHGA12, PCDHGC3, CADM4, PHLPP1, PCDHGB6, CLIP2, CRB1, PTPRZ1, DDR1, PCDHGB1, ZNF488, MIR9-1HG

Gene set: LINC00511
